Organism: Danio rerio
Source: Alliance of Genome Resources disease annotations
Evidence codes: IEA electronic annotation

Associated genes (1):
- ctsf (cathepsin F): implicated via orthology, IEA based on CTSF (Hsa)

Disease: neuronal ceroid lipofuscinosis 13
A neuronal ceroid lipofuscinosis that is characterized by autosomal recessive inheritance with adult onset of progressive cognitive decline and motor dysfunction leading to dementia and often early death and has material basis in homozygous or compound heterozygous mutation in the CTSF gene on chromosome 11q13.
Identifier: DOID:0110727
Synonyms: CLN13; CTSF-RELATED CONDITION; neuronal ceroid lipofuscinosis 13 Kufs type
Parent terms: is a autosomal recessive disease; is a neuronal ceroid lipofuscinosis
